Organism: Xenopus laevis
Source: Gene Ontology annotations
Aspect: cellular component
Evidence codes: IEA electronic annotation; ISS sequence or structural similarity

Genes annotated directly: located in, IEA (32):
arpc2.L myo6.S abl2.S mprip.L mprip.S arpc1b.S myo6.L arpc5l.S ctnna1.L dstn.L cfl2.S cfl2.L vcl.S cfl1.L cfl1.S ctnna2.L iqgap1.L iqgap1.S triobp.S actn3.S arpc1a.S dst.L ctnna1.S arpc5l.L triobp.L
dstn.S abl2.L actn3.L arpc1b.L abl1.S arpc5.L ctnna2.S

Genes annotated directly: located in, ISS (5):
actb.L, catip.L, dhx9.L, fscn1.L, tpm1.L

Further genes annotated to more specific terms (175):
cd44.L, myo1e.L, myo10.S, tnnt1.S, myh6.L, dctn2.L, sh3pxd2a.S, fmr1.L, mtm1.L, myh10.S, cttn.L, myo19.S, myo9a.S, dctn2.S, cib2.L, myo1f.S, myo1c.L, afap1l1.S, tnni2.S, fgf13.L, cd302.S, tnni3.L, dnm1.S, arpc3.S, wdr1.S,
ripor2.L, cttn.S, prom2.L, abi1.L, capza1.L, fmr1.S, mtmr2.L, nherf1.L, myh1.L, enah.L, myo1a.S, sh3pxd2b.S, myo7a.L, amotl2.L, fscn2.L, capzb.S, tnni1.S, arf6.2.L, fscn2.S, myo1e.S, actn1.L, spef1.S, sptbn2.L, arpc3.L, fscn1.S,
espn.L, actc1.L, vil1.L, ripor2.S, dctn3.S, afap1.S, acta1.L, myh13.S, dbnl.L, nherf1.S, osbpl3.S, abi2.S, tspear.S, capza2.L, evl.L, MGC75582.L, myo10.L, myo10.2.S, antxr1.S, fmn1.L, arf6.S, cib2.S, cgn.S, mtm1.S, sptbn4.L,
snx9.L, tenm2.L, cd44.S, fchsd2.L, sptbn1.L, sh3pxd2b.L, tnni1.2.L, abitram.S, morn4.L, dnm2.S, arf6.L, tnnc1.L, tspear.L, osbpl3.L, tnnc1.S, myo5c.L, sh3pxd2a.L, myh9.L, baiap2.L, inppl1a.L, myo1c.S, myh9.S, kitlg.L, dctn6.L, prom1.L,
myh11.S, myo1d.L, XB5900382.L, dnm2.L, actr3.L, dctn3.L, fam107a.S, myo1d.S, myo5a.S, palm.S, myo1f.L, eps8.L, myh11.L, capza2.S, limch1.L, eps8.S, myh15.L, myo5b.L, vasp.L, sh3gl1.L, espn.S, gap43.S, tnni2.L, dctn4.S, capzb.L,
ccdc102a.L, myo9b.S, actn1.S, cgnl1.L, palld.S, abi2.L, sh3gl1.S, tnni3.S, abi1.S, enah.S, tnnt3.L, palld.L, ccdc102a.S, evl.S, afap1.L, ngdn.L, myo3a.L, slc7a11.L, zyx.S, wdr1.L, myh6.S, vil1.S, myo18a.L, antxr1.L, palm.L,
slc7a11.S, myo1a.L, kitlg.S, farp1.S, dixdc1.L, afap1l1.L, tnnt3.S, myo1e.2.L, amotl2.S, dbnl.S, ush1c.S, mtmr2.S, actr3.S, cgn.L, tnnt2.L, mtmr1.L, arf6.2.S, morn4.S, dctn4.L, cgnl1.S, scin.L, myh3.S, acta2.S, sptb.L, gap43.L

GO term: actin cytoskeleton
The part of the cytoskeleton (the internal framework of a cell) composed of actin and associated proteins. Includes actin cytoskeleton-associated complexes.
Identifier: GO:0015629
Parent terms: is a cytoskeleton
Child terms with annotated genes: striated muscle thin filament (12); dynactin complex (7); actin filament (3); Arp2/3 protein complex (11); F-actin capping protein complex (5); myosin complex (44); cortical actin cytoskeleton (6); actin filament bundle (15); actomyosin (15); actin-based cell projection (97)
